Organism: Nakaseomyces glabratus CBS 138
Source: Gene Ontology annotations
Aspect: molecular function
Evidence codes: IEA electronic annotation

Genes annotated directly: enables, IEA (8):
CAGL0G09889g, CAGL0K02937g, CAGL0L08954g, CAGL0K00319g, CAGL0I02420g, CAGL0M01606g, CAGL0I01254g, CAGL0D01518g

GO term: ubiquitin-like modifier activating enzyme activity
Catalysis of the activation of small proteins, such as ubiquitin or ubiquitin-like proteins, through the formation of an ATP-dependent high-energy thiolester bond.
Identifier: GO:0008641
Parent terms: is a ligase activity, forming carbon-sulfur bonds; is a catalytic activity, acting on a protein; is a ATP-dependent activity
